Organism: Caenorhabditis elegans
Source: Gene Ontology annotations
Aspect: molecular function
Evidence codes: IBA biological aspect of ancestor; IEA electronic annotation; ISS sequence or structural similarity

Genes annotated directly (1):
- Y92H12BL.1 (TRAM domain-containing protein;Threonylcarbamoyladenosine tRNA methylthiotransferase): enables, IEA; ISS; IBA

GO term: tRNA (N(6)-L-threonylcarbamoyladenosine(37)-C(2))-methylthiotransferase activity
Catalysis of the reaction: N(6)-L-threonylcarbamoyladenosine(37) in tRNA + [sulfur carrier]-SH + AH2 + 2 S-adenosyl-L-methionine = 2-methylsulfanyl-N(6)-L-threonylcarbamoyladenosine(37) in tRNA + [sulfur carrier]-H + 5'-deoxyadenosine + L-methionine + A + S-adenosyl-L-homocysteine + 2 H+.
Identifier: GO:0035598
Synonyms: N6-threonylcarbomyladenosine methylthiotransferase activity; t6A methylthiotransferase activity
Parent terms: is a methylthiotransferase activity; is a catalytic activity, acting on a tRNA
